Disease: Focal Facial Dermal Dysplasia
Species: Rattus norvegicus
Database: Rat Genome Database disease ontology annotations
Description: A heterogenous group of genetic disorders characterized by scar-like atrophic lesions on the temple region of the head including preauricular area. Location of skin defects is likely related to defects in fusion of embryonic facial prominences during development of the face. Focal facial dermal dysplasia (FFDD) is generally divided into four subtypes according to the location of the lesions and inheritance pattern.
Identifier: DOID:9000745
Synonyms: Facial Ectodermal Dysplasia; Facial Ectodermal Dysplasias; Focal Facial Dermal Dysplasias
Parent terms: is a ectodermal dysplasia
Child terms with annotated genes: Focal Facial Dermal Dysplasia 4 (1); Focal Facial Dermal Dysplasia 3 (1)
Evidence codes: ISO sequence orthology

Genes annotated directly (2):
- Cyp26c1 (cytochrome P450, family 26, subfamily C, polypeptide 1): ISO from CTD
- Twist2 (twist family bHLH transcription factor 2): ISO from CTD
